Organism: Homo sapiens
Source: Rat Genome Database disease ontology annotations
Evidence codes: IAGP association of genotype and phenotype

Genes annotated directly (3):
- NEFL (neurofilament light chain): IAGP from ClinVar PMID:17620486
- MPV17 (mitochondrial inner membrane protein MPV17): IAGP from ClinVar; IAGP from OMIM; IAGP from ClinVar PMID:16199547; 4 more
- FBN1 (fibrillin 1): IAGP from ClinVar

Disease: Charcot-Marie-Tooth disease type 2EE
A Charcot-Marie-Tooth disease type 2 characterized by slowly progressive axonal neuropathy primarily affecting the lower limbs with onset in the first or second decades of life that has material basis in homozygous or compound heterozygous mutation in the MPV17 gene on chromosome 2p23.3.
Identifier: DOID:0111559
Synonyms: Charcot-Marie-Tooth disease, axonal, type 2EE; Charcot-Marie-Tooth neuropathy, type 2EE; CMT2EE
Parent terms: is a Charcot-Marie-Tooth disease type 2; is a autosomal recessive disease
